negative regulation of extracellular matrix constituent secretion
Bos taurus, Gene Ontology annotations

Any process that decreases the rate, frequency, or extent the controlled release of molecules that form the extracellular matrix, including carbohydrates and glycoproteins by a cell or a group of cells.

Identifier: GO:0003332
Parent terms: is a regulation of extracellular matrix constituent secretion; is a negative regulation of extracellular matrix organization; is a negative regulation of secretion by cell
Regulates: negatively regulates extracellular matrix constituent secretion
Aspect: biological process
Evidence codes: IEA electronic annotation

Genes annotated directly (2):
- NOTCH1 (notch receptor 1): involved in, IEA
- TNFRSF1A (TNF receptor superfamily member 1A): involved in, IEA
